# ribonucleoprotein

Organism: Homo sapiens
Source: Harmonizome dataset GeneRIF Biological Term Annotations
Set type: biological term
Association: gene-biological term associations from literature-supported statements describing functions of genes
Measurement: association by literature curation

A macromolecular complex containing both protein and RNA molecules. (Gene Ontology, GO_0030529)

Genes (111):
KHDC4 PCBP1 LDLR PRKACA HNRNPD KHDRBS1 GEMIN2 APOE VEGFA TP53 HNRNPK TNRC6A PRPF6 SREBF1 PPIE MX1 CHRNA1 APOBEC3G PKP1 TRAP1 HDAC6 IGF2BP1 PTPRC NEWENTRY PKP3
RBMXL2 ARVCF MTOR TUBA1B RO60 SRC SNRPA1 PRMT1 EGFR MIRLET7A1 TERC MTR PRPF3 HNRNPH3 SRSF1 DDX39B CPEB1 HNRNPU RNU2-1 SNRPB2 ORF1 EGR1 COIL ADAP1 RN7SK
HNRNPH1 SMG6 ALYREF RAB11A ELAVL1 HLA-DRB4 SSB SOX2 ATM RBM28 APOBEC3F DDX5 CCL2 SGK1 DKC1 HNRNPM SOD1 HNRNPLL KIF17 CAPRIN1 BACE1 HNRNPA1 AGFG1 SND1 SMNDC1
HNRNPH2 PPIA FMR1 HSPD1 USP19 KIF1B NHP2 MRPS12 SNRNP70 HNRNPC EBF2 BRCA1 RPS6KB2 CXCL1 BRCA2 TARDBP SRSF2 HNRNPF SUMO1 GSK3B LARP1B ATR GAR1 HNRNPA2B1 RNPS1
TIA1 NUCLEOLIN APOH HSPA4 AR SF3B1 IGF1R HNRNPL U2AF1 SRSF5 PABPC1
